Organism: Candida dubliniensis CD36
Source: Gene Ontology annotations
Aspect: molecular function
Evidence codes: IEA electronic annotation

Genes annotated directly (1):
- SLY41 (Sly41p): enables, IEA

GO term: phosphoenolpyruvate transmembrane transporter activity
Enables the transfer of a phosphoenolpyruvate from one side of a membrane to the other.
Identifier: GO:0089721
Parent terms: is a monocarboxylic acid transmembrane transporter activity; is a organophosphate ester transmembrane transporter activity
